Organism: Homo sapiens
Source: Probes & Drugs

Targets (10):
- NPSR1 (neuropeptide S receptor 1): biochemical pActivity 4.9
- LMNA (lamin A/C): biochemical pActivity 4.6
- RORC (RAR related orphan receptor C): biochemical pActivity 4.95
- HPGD (15-hydroxyprostaglandin dehydrogenase): biochemical pActivity 4.9
- CYP2C19 (cytochrome P450 family 2 subfamily C member 19): biochemical pActivity 5.35
- CYP3A4 (cytochrome P450 family 3 subfamily A member 4): biochemical pActivity 5.2
- HTT (huntingtin): biochemical pActivity 4.95
- CYP2C9 (cytochrome P450 family 2 subfamily C member 9): biochemical pActivity 5.8
- CYP2D6 (cytochrome P450 family 2 subfamily D member 6 (gene/pseudogene)): biochemical pActivity 4.85
- PTPN11 (protein tyrosine phosphatase non-receptor type 11): biochemical pActivity 5.1

Compound: PD229975
